Organism: Xenopus laevis
Source: Xenbase phenotype annotations

Genes whose perturbation gives this phenotype (16):
- ctnnb1.L (catenin beta 1 L homeolog): morpholino injection|mRNA injection PMID:38968117
- ctnnb1.S (catenin beta 1 S homeolog): morpholino injection|mRNA injection PMID:38968117
- dkk1.L (dickkopf WNT signaling pathway inhibitor 1 L homeolog): mRNA injection PMID:38968117
- dkk1.S (dickkopf WNT signaling pathway inhibitor 1 S homeolog): mRNA injection PMID:38968117
- hhex.L (hematopoietically expressed homeobox L homeolog): transgenesis PMID:10804173
- hwa.L (huluwa L homeolog): mRNA injection PMID:38968117
- lefty1.L (left-right determination factor 1 L homeolog): mRNA injection PMID:38968117
- lefty1.S (left-right determination factor 1 S homeolog): mRNA injection PMID:38968117
- nodal1.L (nodal homolog 1 L homeolog): mRNA injection PMID:38968117; morpholino injection|mRNA injection PMID:38968117
- nodal1.S (nodal homolog 1 S homeolog): mRNA injection PMID:38968117; morpholino injection|mRNA injection PMID:38968117
- otud3.L (OTU deubiquitinase 3 L homeolog): morpholino injection PMID:36503125
- smarca5.L (SNF2 related chromatin remodeling ATPase 5 L homeolog): morpholino injection PMID:16169710
- smarca5.S (SNF2 related chromatin remodeling ATPase 5 S homeolog): morpholino injection PMID:16169710
- smchd1.L (structural maintenance of chromosomes flexible hinge domain containing 1 L homeolog): mRNA injection PMID:28067911
- zc4h2.L (zinc finger, C4H2 domain containing L homeolog): morpholino injection PMID:28814648
- zc4h2.S (zinc finger, C4H2 domain containing S homeolog): morpholino injection PMID:28814648

Phenotype: abnormal head
Abnormality of head.
Identifier: XPO:0100002
Synonyms: abnormality of head
